Organism: Mus musculus (genes given as human orthologs)
Source: Harmonizome dataset ChEA Transcription Factor Binding Site Profiles
Set type: transcription factor binding site profile
Association: gene-transcription factor binding site profile associations from low-throughput or high-throughput transcription factor functional studies
Measurement: association by data aggregation

Genes (1045):
ONECUT2, SGPP1, CRYBA2, NTM, ROPN1, RBM38, CXCR4, ESRP1, MICAL3, TRIM32, KDM6B, ZBTB7B, ATG9B, PCDH10, SERPINE2, MDGA2, GC, SORD, SNX20, FOSL1, RAP1GAP2, HOXC6, DLX5, RETSAT, HOATZ,
ENPP1, HOXB3, MEOX2, PIGF, ERCC5, HCFC1R1, PARVB, CARHSP1, FLI1, P2RY2, SGPP2, HOXC9, NOG, NKX2-2, SCN4B, ST14, SPHK1, KRTAP3-2, TMEM14A, PTGER3, GRIA3, NFIA, MEPE, CBX8, NR2E1,
GNA13, ATXN1, DMBX1, SFRP5, PAX2, FOXF1, PDLIM1, NEFM, TNFRSF19, FBN2, VGLL2, CGAS, MAB21L1, ALCAM, SGCB, SIM1, TBX15, CCNF, EN1, SIVA1, KREMEN2, KRT33A, ULK1, DMRT2, C1QL1,
GLP1R, TLL1, SOX17, SLC12A7, IGF2BP3, HOXC8, BMP6, SEMA6A, GFRA2, ADRB1, PDZD7, VIM, EDARADD, GAB1, CDKN1A, POU4F3, HAND1, PCDHGA10, CCNG1, GDF7, ART3, TCF21, NHLH2, RAP2B, RAB1A,
ZIC1, CACHD1, ZNF503, TMEM132E, RABGEF1, HOXB6, EMD, SLC27A3, IER5L, EPHB1, GATA2, SIX3, PODXL, NDC1, SLC22A6, SPRYD4, UNC5D, NFIL3, PTGER4, COMMD3, NEUROG3, ESRRA, SLC31A2, NEUROD2, PID1,
GRINA, KIF26B, KCNJ4, SEC14L3, DCXR, ST3GAL1, DUSP15, DDIT4L, PRDM16, PXDC1, POLR3D, SLC30A3, TRIM11, EGR3, WHRN, USP27X, TAL1, SHH, NCAPH, ADRB3, CDK5R2, CDH22, TP73, BAX, ASTL,
TRHDE, ZNF467, SERTM1, ENG, CACNB3, TBX5, PSRC1, POU3F1, GJA1, ADRA2B, NR4A2, FOXE1, PSD2, SLC45A1, STOX2, UNCX, WNT16, CYP24A1, PPP3CB, VSTM2B, HOXA2, EFHD1, NEUROG1, HMGA2, IL15,
DHX15, GPC1, LHX2, SLC25A21, SIX2, BARHL2, NSG1, MMRN2, C1QL2, GDF15, OTX1, ADAM12, NKX1-2, POU3F2, TRIB2, DYRK3, PTGR3, PLPBP, GNB1L, OR2S2, IHH, ALDH4A1, GATA6, FOXD3, HYAL1,
LAMP3, PITX2, GCNT2, F8A1, TBC1D1, ZNF248, MKX, SLIT2, LHX6, TNRC18, ESPN, CCNI, YLPM1, GDF6, HOXA5, ZHX2, CDC34, PTMA, GNAS, DIO3, SYNC, FGF5, SP1, SMPD4, HOXA1,
TGFB2, CANX, LRRTM1, IGF2, SOWAHA, PDRG1, NPR3, BCOR, REV1, RTL5, CCN1, ONECUT3, FOXG1, DET1, CA7, HOXC12, GNAL, CRHR1, PCED1A, CCDC60, PML, H2AJ, RASGRF1, HELT, FOXB2,
SIRPA, MAB21L2, ADRB2, FOXE3, SHISA3, ATF3, ISL1, COL13A1, FBXW7, OSR1, HTRA1, HOXD1, FAM110A, TRAF3IP2, SLC19A2, STC2, PTHLH, SPPL2A, MEIS1, ZEB2, HOXB5, EVX2, TFAP2A, BET1L, CNNM4,
TENM4, OLIG1, APAF1, NKX3-2, PDZRN3, ARHGAP28, MNX1, PAPLN, SMAD3, MZB1, RUNX1, LHX1, P2RX6, SERPINA3, GADD45G, GATA3, TBX20, FLT1, SPSB4, FZD6, TBX1, SIGLEC1, SHISA6, PCDH7, ADGRG6,
FZD10, ACOT1, GTSE1, DNAJC9, PAX1, FBN1, TSKU, WNT5A, BCL2, PPARD, PKNOX2, PDE10A, GDNF, CPZ, LRIG3, NTRK2, ZMAT3, PTPRS, CYP1B1, WNT3A, BHLHE22, SAC3D1, SIMC1, CAPZB, MYMK,
APRT, GABPB1, ORAI2, EBF3, SIX4, FRZB, CDKN1C, PITPNC1, HOXA13, HTR2C, MTHFD1, VAX2, WARS1, PAX5, CDC50B, CAPNS1, AGPAT4, FOXC2, PAX8, PLPP3, LAGE3, TFAP2D, SUSD4, AAAS, WNT11,
INSM1, KCNG3, NKX2-3, RBPJL, HSD17B1, OSR2, ADGRB1, PDGFA, ATP5F1D, SAMD4A, DLX2, RELN, BMP2, UNC5B, TBX4, NTRK3, KLHL38, CDKN2C, CD38, KCNA1, TPM1, PLTP, KCNA2, CRIM1, IGSF21,
PRKG1, TKFC, POU3F3, CYP26A1, TRAF4, FOXD1, OTP, HTR1A, FHDC1, MAPK8, SATB1, EI24, H4C14, FAM53B, AR, PLXDC2, DLX4, ZNF536, TACO1, ALAD, SP9, KRT18, JPH2, FECH, MAPKAPK3,
TUBB6, SVOP, OLIG3, EEIG1, THYN1, ESX1, BBC3, ALOX5, GJB2, OLIG2, WT1, FGF8, TAMM41, GNA15, WNT10B, YEATS2, SLITRK5, HS3ST6, FOXL2, DUSP4, LRRC75B, NRN1, BCL11A, DDIAS, PTPRU,
FREM2, HMX3, NELL2, BAHD1, SGSM2, ZNF593, EBF2, HERPUD2, LHX8, EGR2, SPON2, RARA, LZIC, BCL11B, JPH1, RPS27L, GATA5, HOXC13, ADO, DUSP2, ETV4, CBARP, HIVEP2, GALR1, CSNK1G1,
SCRN2, OVOL2, SLC66A3, CD24, BSX, DOK1, NTNG1, FEZF2, CELF4, TEF, PLXNA1, RPL9, EPHX1, CHRM3, GABRA5, NELL1, ADCK5, GRID1, PCGF3, SEL1L3, DLX1, IRX1, HOXD11, FBXL3, ZFP41,
RBMX, CAD, RNF144A, FZD1, SALL3, RTN4RL1, CTC1, PWP2, GFER, NPEPPS, GSC, SLC24A4, TBX18, PROX1, P2RY6, THRB, MESP2, NSMAF, CXCL1, SMAD6, RPRML, AVPI1, FOXA2, SMG9, SOBP,
LIF, AGPAT5, BCAN, ZFPM2, EPHA7, HOXD4, KIF18B, MREG, SLC38A2, MYLK, NTNG2, RNF4, OGN, ALX4, DEF6, REPIN1, PLXND1, CUX1, EVPL, IKZF3, LAPTM4A, RNF144B, POU4F1, LGALS3BP, LBX1,
EED, VSX2, HOXA11, BTG2, GASK1B, FOXD4, DEPDC7, HOXA6, RNF41, PITX1, COX8BP, PARP8, DLX3, DMRT3, ASTN2, KCTD8, TMED3, TMEM43, FOXQ1, NUBP1, BMPER, MATN1, GAD2, MAP3K9, KLHL26,
EEPD1, CBX4, SOX11, PCDHGB7, GPN3, SDC4, SORBS1, LASP1, KLHDC7A, PDX1, RCHY1, IRX5, VGF, HNF1B, SH3RF3, HSF4, SHC3, NME4, CLCA2, BIN1, CEBPA, VWC2, LMX1A, TEK, DHH,
ZNRF4, EVX1, SSTR1, INKA2, GPT, RFX4, ZBTB7C, WNT9B, PRKD2, RGS7BP, HOXA9, HSPB8, E2F7, LHX9, C3orf70, RGL3, CPPED1, EFNA5, RIN1, PPIL3, SMARCA2, ADAMTS5, SESN2, DNTT, NPSR1,
IRX3, PAX6, METTL6, PARS2, HOXC5, NRARP, AXL, MAFA, LRTM1, POU4F2, NEFL, GFI1, ZBTB16, CCBE1, TFF3, VAMP2, BHLHE23, TSHZ1, COL12A1, CHST2, ADRA1A, GTF3A, COL18A1, HLX, WNT8B,
SAP30BP, ASS1, PHOX2B, LEO1, TTLL6, SHOX2, TDRD6, IRS4, DIABLO, ANKRD9, MDM2, CBLN1, DPP10, HPCAL1, RNF38, PDE7A, HOXD10, GRB10, SH2B1, SP8, LPAR6, GPR88, PRMT1, RAD23B, CCDC122,
NKX2-1, ITGB4, PFDN6, AJM1, GLRX3, CALHM2, HOXD13, PTK7, EYA4, SCUBE3, HOXC11, WNT3, OXT, SUSD6, DDR1, FGF9, EN2, MLLT3, RPH3AL, SOX21, HOXA10, GRIA4, PKP1, ARMC9, VOPP1,
PLOD2, PAPPA, TP53INP1, NPTX1, PFDN4, FBXW9, AEN, NUCKS1, PMM1, GTF3C1, SIDT1, HOXB4, NFATC2, FGFR3, LEF1, FOXN1, CDX2, NPAS3, HLA-DRB5, MPIG6B, EPS8, HEY2, ESS2, AK1, NEU3,
CASQ2, RGS6, RPL31, STIMATE, EDA2R, BIRC5, FOXA1, CLPP, IFT27, TBX2, ADAMTS19, DMRTA2, FOXD2, WNT7B, IGFBP5, PCDH8, NOL4, ADM, FEV, TUBB4B, SCN3B, GPX3, HAND2, PRDM6, CDKN2A,
RHOD, KCNK9, CACNA1H, FMO3, KCNK13, ACER3, HSPA2, HOXB1, PMAIP1, PPP5C, HOXD12, NUDCD2, ADCY8, SPON1, POLK, SLC35D3, FOXF2, UNK, PPM1L, ENC1, ARX, PELI2, ADRA1D, ZNF365, DMRT1,
TGM1, B3GNT7, WDR35, TRERF1, FZD8, WDR18, NR2F1, KCNQ5, ARL8A, SBSN, FOXO3, CCR4, BCL2L10, MAP3K12, ZFP36L1, CLIC1, GHSR, CKAP2, ISL2, CSMD1, KIF15, RBMY1A1, OVOL1, CD80, VAX1,
MID1IP1, IRX2, PPP1R3C, NBL1, FGF16, NTN4, SCARF2, DGLUCY, ISLR2, ZIC4, SYNM, ITPKB, TBR1, NODAL, TLX1, ITGAX, PBX3, GFRA4, NR2F2, APOO, CRLF1, PDCL, CCND2, DVL3, SBK1,
BTG3, OCIAD1, SIX1, WNT9A, TLX3, TGFBR3, DGKA, S1PR3, SLC22A14, ALX3, ABHD12, UBTD1, IL15RA, COL4A1, CASC3, ZNF521, MSX2, SKOR1, NTN1, PCDH1, AZIN2, PCDH17, COL2A1, SIX6, SEZ6L,
AEBP2, TMEM178A, NANOS1, KREMEN1, SLC33A1, NFIC, ECEL1, GSTZ1, KRT35, NUDT18, OPCML, EXOC4, MSX1, RHOF, RAX, EMX1, PRPH2, SOX18, LIN54, GREM1, SLC35E4, DGKZ, NFAM1, GGTA1P, HS6ST2,
FOXC1, GSX1, IBA57, HOXB13, TNFRSF18, FBXO34, FAS, ELFN1, CD14, DLL4, FZD2, PAX7, NKX2-5, SLC6A20, SIM2, SOX9, ONECUT1, CPEB2, TLX2, ANKRD33B, COX6B2, PTF1A, HPSE, PLCD4, DLK1,
NPY, HOXD9, SREBF1, ANGPTL2, CHRNE, NKX2-8, DDX59, RSPO3, DPYD, BRD2, GSE1, PRRX1, ZMIZ1, MAP3K20, HS3ST3A1, MFSD2A, TWIST1, KRT5, WSCD1, PCDHGB6, DDIT4, TNFRSF10B, PHLDA3, ADRA2A, EMX2,
PLK5, FOS, RAB21, ACAD11, TRIL, EOMES, TMC8, BARX2, NEUROG2, SKIDA1, SULF2, PAX9, PRDM8, DBX1, WNT1, ANKK1, ARHGAP35, DPF3, PIDD1, CALN1, CBLN2, RPS19, DNAJC22, ASPH, INA,
GRIN2A, ABHD4, BARX1, KRT15, GATA4, DAGLA, RYBP, PPP2R2C, CHCHD5, ASCL1, SOX7, SORCS3, UBL3, FTCD, IRAK1BP1, IRF2, DACH1, ANXA8, OLFM1, CLDN4, RAB3IL1, EPOR, MARCKSL1, RGL1, MGMT,
SHKBP1, SKIC8, NEUROD1, HMX1, DHX35, HRK, CHD9, PLEKHH3, KCNIP2, PFDN5, PRRC2B, TFAP2E, ZNF750, SLC12A8, BHLHE41, RHBDF2, DNAJB5, ADAM8, HS3ST3B1, KCNC2, LRATD1, CXXC4, RORA, LONRF3, HES7,
MIX23, LOX, INPP5B, PCDHGA9, FST, GSX2, CDH8, MAPRE3, CAV1, PAX3, NKX6-2, NKX6-1, RHBDL1, LRFN5, MMP2, SEMA5B, MAN2B1, TFAP2B, SLC2A4, FLRT2, CORT, OTX2, GBX2, HOXB9, DYNLT4,
CNGA3, FGF4, DUOX2, KLF9, TMEM63B, ZIC2, PLK2, BMI1, ACVR1B, CDH11, FOXB1, JMJD6, BLOC1S4, SPATS2L, NFATC1, LHX5, SH3BP1, PA2G4, FGF10, CTSD, CPT1C, PAQR9, MAFB, TBXA2R, DISC1,
EBF1, PDGFRA, MGAT5B, RBCK1, FOXL1, LMO2, GPC6, SATB2, GRHL2, GFRA1, WNT8A, CHST15, HOXC10, RRM2, PTP4A1, LMX1B, LATS2, UGT1A6, HOXA4, TAP1

Set: TP53-20018659-R1E-MOUSE
Study: PMID:20018659
